microRNA set: TMBIM6
Species: Homo sapiens
Database: miEAA, miRTarBase mature

microRNAs (103):
- hsa-miR-412-3p
- hsa-miR-6832-5p
- hsa-miR-3660
- hsa-miR-548x-5p
- hsa-miR-6740-3p
- hsa-miR-17-5p
- hsa-miR-2467-5p
- hsa-miR-3529-5p
- hsa-miR-1468-3p
- hsa-miR-558
- hsa-miR-144-3p
- hsa-miR-3649
- hsa-miR-27a-3p
- hsa-miR-3153
- hsa-miR-4645-3p
- hsa-miR-450a-1-3p
- hsa-miR-6754-3p
- hsa-miR-4536-5p
- hsa-miR-93-5p
- hsa-miR-933
- hsa-miR-363-5p
- hsa-miR-6075
- hsa-miR-6734-5p
- hsa-miR-1304-5p
- hsa-miR-106b-5p
- hsa-miR-3188
- hsa-miR-548aj-5p
- hsa-miR-4528
- hsa-miR-3202
- hsa-miR-1914-3p
- hsa-miR-5194
- hsa-miR-6508-5p
- hsa-miR-8077
- hsa-miR-484
- hsa-miR-548g-5p
- hsa-miR-6738-5p
- hsa-miR-186-5p
- hsa-miR-4428
- hsa-miR-362-3p
- hsa-miR-708-3p
- hsa-miR-7844-5p
- hsa-miR-3184-5p
- hsa-miR-4651
- hsa-miR-20a-5p
- hsa-miR-27b-3p
- hsa-miR-8066
- hsa-miR-873-5p
- hsa-miR-3681-3p
- hsa-miR-4682
- hsa-miR-19a-3p
- hsa-miR-6745
- hsa-miR-656-3p
- hsa-miR-128-3p
- hsa-miR-4533
- hsa-miR-6739-5p
- hsa-miR-335-3p
- hsa-miR-651-3p
- hsa-miR-3160-3p
- hsa-miR-3975
- hsa-miR-548f-5p
- hsa-miR-20b-5p
- hsa-miR-3929
- hsa-miR-379-5p
- hsa-miR-140-3p
- hsa-miR-551b-5p
- hsa-miR-511-5p
- hsa-miR-4424
- hsa-miR-513a-5p
- hsa-miR-4668-5p
- hsa-miR-329-3p
- hsa-miR-5186
- hsa-miR-608
- hsa-miR-519d-3p
- hsa-miR-19b-3p
- hsa-miR-6733-5p
- hsa-miR-5588-3p
- hsa-miR-155-5p
- hsa-miR-4433a-5p
- hsa-miR-3190-3p
- hsa-miR-4451
- hsa-miR-16-5p
- hsa-miR-6884-5p
- hsa-miR-4293
- hsa-miR-589-3p
- hsa-miR-218-5p
- hsa-miR-4796-3p
- hsa-miR-1252-3p
- hsa-miR-6782-5p
- hsa-miR-4650-3p
- hsa-miR-485-5p
- hsa-miR-188-3p
- hsa-miR-7156-3p
- hsa-miR-5093
- hsa-miR-548aw
- hsa-miR-6765-5p
- hsa-miR-4478
- hsa-miR-216a-3p
- hsa-miR-4487
- hsa-miR-4735-5p
- hsa-miR-6837-3p
- hsa-miR-4526
- hsa-miR-423-5p
- hsa-miR-8067
